Transcription factor: ZNF613 (zinc finger protein 613)
Species: Homo sapiens
Database: ChEA3 tissue library, muscle
Content: genes co-expressed with the factor in samples of this tissue

Co-expressed genes (300):
RSRC1, ERCC8, PDCD10, ZNF35, CDC40, PPIL4, CTC-359D24.3, IFT74, C3orf38, MTERF1, KIAA1586, ZNF350, FRG1, ZNF226, BLZF1, TYW3, PALB2, ZNF649, ZNF816, TOPORS, GTF2E1, SPAG16, LRIF1, ZNF112, RPS27L,
RFC1, LSM1, ZBED11, GTF2H1, SNAPC1, DDX52, ZNF223, ZNF461, ZNF184, LCA5, ZUP1, MIER1, ODR4, POLR1F, ZNF28, TMOD3, SHOC2, LEO1, ANKRD49, TAX1BP1, CEP295, GTF2B, INIP, TMCO1, BTBD10,
THAP5, CDC123, DHX29, SREK1IP1, NIFK, SCFD1, DRC9, CEP162, ZCCHC7, ZNF610, NOC3L, SRFBP1, TBK1, ATG3, CLEC2B, GCC2, NAT1, SAMD15, ZCCHC17, MED31, THUMPD3, FAM204A, ZNF669, PGGT1B, MSANTD4,
BBS12, FRG1CP, EVI5, TGS1, ZNF569, MED21, ZNF322, OBI1, CIBAR1, ORC3, RBM7, FBXL13, PUS3, TMA16, YAE1, GPATCH11, DNAAF4, TASP1, ZNF701, PIBF1, PFDN4, COMMD2, RBMX2, IFT70A, METTL6,
ETAA1, SRP19, C8orf48, MRPS18C, METTL18, ASF1A, TENT4B, ZSCAN12, LLPH, ZBTB35, ZNF836, PRPF18, UTP23, TMEM256, CCDC112, RPGRIP1L, TRMT11, CSTF1, PIGBOS1, EAPP, SDAD1, ZNF468, PPIL3, MAGOHB, RIOK2,
ARFIP1, POC5, ANAPC10, DCTN6, ZNF625, CASP6, ZNF614, SRP54, COQ10B, RXYLT1, CYP20A1, MDP1, VEPH1, TXNDC9, VPS4B, NKAPD1, LARP7, DCAF13, TFB1M, DNAJB14, TMEM184C, PRELID2, ERCC4, ZNF525, IFT25,
HYLS1, THUMPD2, CH17-472G23.2, NUDCD1, UBE2W, ZNF583, PDCL, FSIP1, TAF1B, TSLIG1, RO60, ZNF277, RAMAC, DUSP11, ORC5, NUP37, LRRC75A, ZNF616, ZNF415, CFAP300, CEP290, ZNF14, SSBP1, PPP4R2, MYNN,
CWC22, HAUS2, ZSCAN16, RP11-113D6.10, BRIX1, PHAX, CPSF3, SCLT1, DNAJC15, TPR, SDAD1P1, LAMTOR3, ZNF627, STXBP3, ZNF544, ARL13B, CCDC146, ASTE1, SLC25A51, RBM34, CSNK1G1, SUB1, C1GALT1C1, NSL1, RP11-111F5.5,
ARL14EP, KRABD4, WDR89, RP11-812I20.2, POLR3C, DDX50, COX7A2L, SFR1, POP5, PMS2, LSM8, CHMP5, ING3, ITLN2, NUP54, ZNF221, CFAP418, HTR2A, ZMYM1, NSUN3, WRN, LIN7C, SNW1, CD58, ZNF230,
MPHOSPH10, SMU1, OFD1, ZNF484, SRBD1, NOL7, TMEM17, GNPDA2, AP1AR, CEP57L1, NSUN6, ZFR, RAB9A, THG1L, ORMDL2, MRPS23, CCDC59, RBBP9, PAFAH1B2, BBX, TMEM18, LZIC, HPS5, CFAP36, RBIS,
CCPG1, NVL, ZNG1E, TMEM128, ZNF69, TAF9, MIS18BP1, EIF2S1, TVP23B, COIL, OSCP1, KIF3A, PEX3, ZNF845, PRORP, EEF1E1, PRPF40A, SNX6, ARMCX7P, WDR5B, SDCCAG8, ZNF260, TAF12, ZNF830, NDUFC2-KCTD14,
MITD1, SARNP, ZNF761, LY96, CLHC1, STAM2, DERL2, TSTD3P, ZNF709, SF3B6, PAK1IP1, ARL6, CISD2, EIF3M, RARS2, ZBTB1, POT1, CCNC, DYRK4, RP3-391O22.3, IFT88, ERICH2, NRBF2, ZNF404, DCLRE1C
